# myeloid leukemia associated with Down Syndrome

Organism: Xenopus tropicalis
Source: Alliance of Genome Resources disease annotations
Evidence codes: IEA electronic annotation

An acute megakaryocytic leukemia occurring in children with Down syndrome and that has material basis in mutation in the GATA1 gene.

Associated genes (1):
- gata1 (GATA binding protein 1): implicated via orthology, IEA based on GATA1 (Hsa)

Identifier: DOID:0080798
Synonyms: ACUTE MEGAKARYOBLASTIC LEUKEMIA IN DOWN SYNDROME; megakaryoblastic leukemia of Down syndrome
Parent terms: is a Down syndrome; is a syndrome; is a acute megakaryocytic leukemia
